Phenotype: increased mitochondrial membrane potential
Species: Schizosaccharomyces pombe
Database: PomBase single-locus phenotype annotations
Description: A physical cellular phenotype in which the mitochondrial membrane potential, i.e. the electric potential existing across the mitochondrial membrane, is greater than normal.
Identifier: FYPO:0007737
Synonyms: increased mitochondrial membrane polarization; increased mitochondrial membrane potential during vegetative growth
Parent terms: is a abnormal mitochondrion

Genes whose perturbation gives this phenotype (2):
- trz2 (3'-tRNA-processing endonuclease Trz2): trz2-1 (amino_acid_mutation, Not assayed or wild type, Flow cytometry data) PMID:33823662
- yme1 (i-AAA protease Yme1): yme1delta (deletion, Other) PMID:35820914
